# cell migration in hindbrain (GO:0021535)

Organism: Mus musculus
Source: miEAA, GO Annotations indirect mature

microRNAs (6):
- mmu-miR-292a-5p
- mmu-miR-1903
- mmu-miR-290a-5p
- mmu-miR-1942
- mmu-miR-692
- mmu-miR-181a-5p
